Organism: Xenopus tropicalis
Source: Gene Ontology annotations
Aspect: cellular component
Evidence codes: IBA biological aspect of ancestor; IEA electronic annotation

Genes annotated directly (5):
- actl6a (actin like 6A): part of, IEA
- phf10 (PHD finger protein 10): part of, IEA
- smarcb1 (SWI/SNF related BAF chromatin remodeling complex subunit B1): part of, IBA
- smarcc1 (SWI/SNF related BAF chromatin remodeling complex subunit C1): part of, IBA
- smarcc2 (SWI/SNF related BAF chromatin remodeling complex subunit C2): part of, IBA

GO term: npBAF complex
A SWI/SNF-type complex that is found in neural stem or progenitor cells, and in human contains actin and proteins encoded by the ARID1A/BAF250A or ARID1B/BAF250B, SMARCD1/BAF60A, SMARCD3/BAF60C, SMARCA2/BRM/BAF190B, SMARCA4/BRG1/BAF190A, SMARCB1/BAF47, SMARCC1/BAF155, SMARCE1/BAF57, SMARCC2/BAF170, PHF10/BAF45A, ACTL6A/BAF53A genes. The npBAF complex is essential for the self-renewal/proliferative capacity of the multipotent neural stem cells.
Identifier: GO:0071564
Parent terms: is a SWI/SNF superfamily-type complex
